Relations of Homo sapiens VWC2L in curated interaction databases, through Pathway Commons

VWC2L interacts with C17orf50 (IntAct/BioGRID) [PMID 32296183]; C22orf39 (IntAct/BioGRID) [PMID 32296183]; CEMP1 (IntAct/BioGRID) [PMID 32296183]; CHEK1 (BioGRID) [PMID 33961781]; CRCT1 (IntAct/BioGRID) [PMID 32296183]; CTC1 (BioGRID) [PMID 33961781]; CXCL5 (IntAct/BioGRID) [PMID 32296183]; CYSRT1 (IntAct/BioGRID) [PMID 32296183]; DEFB112 (IntAct/BioGRID) [PMID 32296183]; EED (BioGRID) [PMID 33961781]; FBXO34 (IntAct/BioGRID) [PMID 32296183]; FHL3 (IntAct/BioGRID) [PMID 27107012]; HOXA1 (IntAct/BioGRID) [PMID 32296183]; KRTAP10-8 (IntAct/BioGRID) [PMID 32296183]; KRTAP11-1 (IntAct/BioGRID) [PMID 32296183]; KRTAP19-2 (IntAct/BioGRID) [PMID 32296183]; LCE1A (IntAct/BioGRID) [PMID 32296183]; LCE1C (IntAct/BioGRID) [PMID 32296183]; LCE3A (IntAct/BioGRID) [PMID 32296183]; LCE5A (IntAct/BioGRID) [PMID 32296183]; MEOX2 (BioGRID) [PMID 32296183]; NCOA1 (BioGRID) [PMID 33961781]; NR4A3 (IntAct/BioGRID) [PMID 32296183]; OTX1 (IntAct/BioGRID) [PMID 27107012, 32296183]; PPARA (BioGRID) [PMID 32296183].
VWC2L interacts with RANGRF (BioGRID) [PMID 33961781]; RIPK4 (IntAct/BioGRID) [PMID 32296183]; SNX17 (BioGRID) [PMID 33961781]; SPATA3 (BioGRID) [PMID 32296183]; STN1 (BioGRID) [PMID 33961781]; TRIM42 (IntAct/BioGRID) [PMID 32296183]; TRMT2B (BioGRID) [PMID 33961781]; TYRO3 (IntAct/BioGRID) [PMID 32296183]; TYW3 (BioGRID) [PMID 33961781]; XPNPEP1 (BioGRID) [PMID 33961781]; YPEL3 (BioGRID) [PMID 32296183]; ZNF20 (IntAct/BioGRID) [PMID 32296183].